# TG(20:0/18:4(6Z,9Z,12Z,15Z)/20:2n6)

Organism: Homo sapiens
Source: Harmonizome dataset HMDB Metabolites of Enzymes
Set type: metabolite
Association: protein-metabolite associations by manual literature curation
Measurement: association by literature curation

Genes (34):
- APOA1 (apolipoprotein A1)
- APOA4 (apolipoprotein A4)
- APOA5 (apolipoprotein A5)
- APOB (apolipoprotein B)
- APOC3 (apolipoprotein C3)
- APOE (apolipoprotein E)
- CD36 (CD36 molecule (CD36 blood group))
- CEL (carboxyl ester lipase)
- CES1 (carboxylesterase 1)
- CETP (cholesteryl ester transfer protein)
- CPT1A (carnitine palmitoyltransferase 1A)
- CPT1B (carnitine palmitoyltransferase 1B)
- CPT2 (carnitine palmitoyltransferase 2)
- DGAT1 (diacylglycerol O-acyltransferase 1)
- DGAT2 (diacylglycerol O-acyltransferase 2)
- LIPA (lipase A, lysosomal acid type)
- LIPC (lipase C, hepatic type)
- LIPE (lipase E, hormone sensitive type)
- LIPF (lipase F, gastric type)
- LIPG (lipase G, endothelial type)
- LPL (lipoprotein lipase)
- MGLL (monoglyceride lipase)
- MOGAT1 (monoacylglycerol O-acyltransferase 1)
- MOGAT2 (monoacylglycerol O-acyltransferase 2)
- MOGAT3 (monoacylglycerol O-acyltransferase 3)
- MTTP (microsomal triglyceride transfer protein)
- P4HB (prolyl 4-hydroxylase subunit beta)
- PLB1 (phospholipase B1)
- PNLIP (pancreatic lipase)
- PNLIPRP1 (pancreatic lipase related protein 1)
- PNLIPRP2 (pancreatic lipase related protein 2 (gene/pseudogene))
- PNPLA3 (patatin like domain 3, 1-acylglycerol-3-phosphate O-acyltransferase)
- PNPLA4 (patatin like domain 4, phospholipase and triacylglycerol lipase)
- SLC27A1 (solute carrier family 27 member 1)

Link: http://www.hmdb.ca/metabolites/HMDB46114
